# GO0048715 negative regulation of oligodendrocyte differentiation

Organism: Homo sapiens
Source: miEAA, miRWalk GO mature

microRNAs (48):
- hsa-let-7b-5p
- hsa-let-7d
- hsa-let-7e-5p
- hsa-miR-103a-3p
- hsa-miR-10b-5p
- hsa-miR-1226-3p
- hsa-miR-124-3p
- hsa-miR-125b-5p
- hsa-miR-129-5p
- hsa-miR-1296-5p
- hsa-miR-144-3p
- hsa-miR-155-5p
- hsa-miR-181a-5p
- hsa-miR-186-5p
- hsa-miR-192-5p
- hsa-miR-193b-3p
- hsa-miR-199b-5p
- hsa-miR-200a-3p
- hsa-miR-20a-3p
- hsa-miR-214-3p
- hsa-miR-215-5p
- hsa-miR-221-3p
- hsa-miR-222-3p
- hsa-miR-23a-3p
- hsa-miR-23b-3p
- hsa-miR-24-3p
- hsa-miR-26b-5p
- hsa-miR-27a-3p
- hsa-miR-27b-3p
- hsa-miR-296-3p
- hsa-miR-30a-5p
- hsa-miR-324-3p
- hsa-miR-326
- hsa-miR-331-3p
- hsa-miR-335-5p
- hsa-miR-340-5p
- hsa-miR-34a-5p
- hsa-miR-34b-3p
- hsa-miR-34c-5p
- hsa-miR-370-3p
- hsa-miR-378a-3p
- hsa-miR-449a
- hsa-miR-524-5p
- hsa-miR-532-3p
- hsa-miR-590-3p
- hsa-miR-744-5p
- hsa-miR-9-5p
- hsa-miR-92a-3p
